regulation of toll-like receptor signaling pathway (GO:0034121)
Mus musculus, miEAA, GO Annotations indirect mature

microRNAs (21):
mmu-miR-5101, mmu-miR-669b-5p, mmu-miR-541-5p, mmu-miR-16-5p, mmu-miR-3110-5p, mmu-miR-135a-5p, mmu-miR-17-5p, mmu-miR-29a-3p, mmu-miR-200b-3p, mmu-miR-125b-1-3p, mmu-miR-106a-5p, mmu-miR-340-5p, mmu-miR-201-5p, mmu-miR-15a-5p, mmu-miR-181a-5p, mmu-miR-758-3p, mmu-miR-223-3p, mmu-miR-3084-3p, mmu-miR-216a-5p, mmu-miR-20a-5p, mmu-miR-136-5p
